microRNA set: fear response (GO:0042596)
Species: Mus musculus
Database: miEAA, GO Annotations indirect mature

microRNAs (34):
mmu-miR-24-3p mmu-miR-9-5p mmu-miR-495-3p mmu-miR-362-3p mmu-miR-541-5p mmu-miR-34b-5p mmu-miR-381-3p mmu-miR-124-3p mmu-miR-129-5p mmu-miR-329-3p mmu-miR-5101 mmu-miR-181a-5p mmu-miR-1a-3p mmu-miR-216b-5p mmu-let-7b-5p mmu-miR-223-3p mmu-miR-206-3p mmu-miR-133a-3p mmu-miR-466i-3p mmu-miR-190a-5p mmu-miR-511-5p mmu-miR-30d-5p mmu-miR-760-5p mmu-miR-15a-5p mmu-miR-136-5p
mmu-miR-30a-5p mmu-miR-362-5p mmu-miR-7b-5p mmu-miR-301b-3p mmu-miR-452-5p mmu-miR-339-5p mmu-miR-758-3p mmu-miR-216a-5p mmu-let-7d-5p
